microRNA set: response to glucose
Species: Homo sapiens
Database: miEAA, miRPathDB GO Biological process mature

microRNAs (18):
hsa-miR-200a-3p, hsa-miR-145-5p, hsa-miR-618, hsa-miR-141-3p, hsa-miR-206, hsa-miR-4799-5p, hsa-miR-22-3p, hsa-miR-6826-5p, hsa-miR-138-5p, hsa-miR-146a-5p, hsa-miR-422a, hsa-miR-182-5p, hsa-miR-1185-1-3p, hsa-miR-18a-5p, hsa-miR-1185-2-3p, hsa-miR-31-5p, hsa-miR-155-5p, hsa-miR-221-3p
